Organism: Homo sapiens
Source: Enrichr library Pfam InterPro Domains
Set type: genes whose proteins contain a domain or belong to a family
Resource: ftp://ftp.ebi.ac.uk/pub/databases/interpro/

Genes (11):
USP5, IPR001607, USP33, USP49, USP20, USP13, HDAC6, USP3, USP16, USP44, USP22

Gene list: Znf UBP
